CDP-choline pathway
Gallus gallus, Gene Ontology annotations

The phosphatidylcholine biosynthetic process that begins with the phosphorylation of choline and ends with the combination of CDP-choline with diacylglycerol to form phosphatidylcholine.

Identifier: GO:0006657
Synonyms: Kennedy pathway; phosphatidylcholine biosynthesis from choline
Parent terms: is a phosphatidylcholine biosynthetic process
Aspect: biological process
Evidence codes: IBA biological aspect of ancestor; IEA electronic annotation

Genes annotated directly (3):
- CHKA (choline kinase alpha): involved in, IBA
- PCYT1A (phosphate cytidylyltransferase 1, choline, alpha): involved in, IEA
- PCYT1B (phosphate cytidylyltransferase 1, choline, beta): involved in, IEA
